# Yipf2

Organism: Mus musculus
Source: miEAA, NPInter mature

microRNAs (5):
- mmu-miR-214-3p
- mmu-miR-199a-3p
- mmu-miR-1904
- mmu-miR-293-3p
- mmu-miR-292a-3p
